Compound: LY 293284
Species: Homo sapiens
Database: Probes & Drugs

Targets (14):
- ADRA1A (adrenoceptor alpha 1A): biochemical pActivity 6.0
- ADRA2C (adrenoceptor alpha 2C): biochemical pActivity 6.0
- ADRB2 (adrenoceptor beta 2): biochemical pActivity 6.0
- CHRM2 (cholinergic receptor muscarinic 2): biochemical pActivity 6.0
- DRD1 (dopamine receptor D1): biochemical pActivity 6.0
- DRD2 (dopamine receptor D2): biochemical pActivity 6.0
- GABRA1 (gamma-aminobutyric acid type A receptor subunit alpha1): biochemical pActivity 6.0
- HRH1 (histamine receptor H1): biochemical pActivity 6.0
- HTR1A (5-hydroxytryptamine receptor 1A): biochemical pActivity 9.89
- HTR1B (5-hydroxytryptamine receptor 1B): biochemical pActivity 6.0
- HTR1D (5-hydroxytryptamine receptor 1D): biochemical pActivity 7.17
- HTR2A (5-hydroxytryptamine receptor 2A): biochemical pActivity 6.0
- HTR2C (5-hydroxytryptamine receptor 2C): biochemical pActivity 6.0
- HTR3A (5-hydroxytryptamine receptor 3A): biochemical pActivity 6.0
